GO0042511 positive regulation of tyrosine phosphorylation of stat1 protein
Homo sapiens, miEAA, miRWalk GO mature

microRNAs (28):
hsa-let-7e-5p, hsa-miR-100-5p, hsa-miR-125a-5p, hsa-miR-125b-5p, hsa-miR-146b-5p, hsa-miR-15a-5p, hsa-miR-15b-5p, hsa-miR-16-5p, hsa-miR-181c-5p, hsa-miR-186-5p, hsa-miR-192-5p, hsa-miR-199a-5p, hsa-miR-215-5p, hsa-miR-221-3p, hsa-miR-222-3p, hsa-miR-223-3p, hsa-miR-224-5p, hsa-miR-26a-5p, hsa-miR-26b-5p, hsa-miR-29b-3p, hsa-miR-330-5p, hsa-miR-335-5p, hsa-miR-346, hsa-miR-409-3p, hsa-miR-486-5p,
hsa-miR-590-3p, hsa-miR-615-3p, hsa-miR-99a-5p
